# intraciliary transport particle B binding

Organism: Homo sapiens
Source: Gene Ontology annotations
Aspect: molecular function
Evidence codes: IBA biological aspect of ancestor; IDA direct assay; IEA electronic annotation

Binding to an intraciliary transport particle B (IFT B) complex.

Genes annotated directly (6):
- IFT56 (intraflagellar transport 56): enables, IBA; IEA
- IFT70A (intraflagellar transport 70A): enables, IBA
- IFT70B (intraflagellar transport 70B): enables, IBA
- KATNIP (katanin interacting protein): enables, IDA PMID:26714646
- KIF3B (kinesin family member 3B): enables, IEA
- KIFAP3 (kinesin associated protein 3): enables, IEA

Identifier: GO:0120170
Synonyms: intraciliary transport complex B binding; intraflagellar transport complex B binding; intraflagellar transport particle B binding
Parent terms: is a protein-containing complex binding
